Set: ARB1
Species: Saccharomyces cerevisiae
Database: YeastEnrichr library PPI Hubs BioGRID 2018
Set type: interaction partners of the named gene

Genes (86):
ADE3, ARK1, ARX1, ATP3, BFR1, CBF5, CBK1, CCR4, CLU1, CSE4, DBP8, DED1, DHH1, DSN1, ESP1, FAS1, FUN12, GIS2, HSL1, HSP104, HTA2, IDP1, ILV2, IRE1, LAS1,
LSG1, LSM12, MIS1, MMS22, MNP1, MRPL19, NOP56, NOP58, PAT1, PHO85, PLM2, PMP1, PRK1, PTK2, PUF2, RCK1, RLP7, RPG1, RPL12A, RPL14A, RPL16A, RPL17A, RPL20A, RPL28, RPL3,
RPL33B, RPL35B, RPL6A, RPL8A, RPL8B, RPN1, RPN10, RPN11, RPP2A, RPS19B, RPS21A, RPS21B, RPS3, RPS4A, RPT5, SAM50, SBP1, SCP160, SEC1, SOF1, SSA2, SSB2, TIF2, TIF6, TMA108,
TMA46, TOM1, TRM112, UTP7, VMA13, VMA2, VMS1, YDJ1, YEF3, YGR054W, ZUO1
